IGSF10 (Homo sapiens): relations recorded in curated interaction databases

IGSF10 interacts with APP (BioGRID) [PMID 21832049]; CHMP4B (BioGRID) [PMID 31586073]; HSPD1 (IntAct/BioGRID) [PMID 30021884]; PTEN (BioGRID) [PMID 30631154]; RNF123 (BioGRID) [PMID 29676528]; TGOLN2 (BioGRID) [PMID 35696571].